Organism: Rattus norvegicus
Source: Rat Genome Database disease ontology annotations
Evidence codes: ISO sequence orthology; ISS sequence or structural similarity

Genes annotated directly (1):
- Ddhd2 (DDHD domain containing 2): ISO from OMIM; ISO from ClinVar PMID:16199547; ISS from MouseDO

Disease: hereditary spastic paraplegia 54
A hereditary spastic paraplegia that has material basis in mutation in the DDHD2 gene on chromosome 8p11.
Identifier: DOID:0110806
Synonyms: autosomal recessive spastic paraplegia 54; autosomal recessive spastic paraplegia type 54; DDHD2-RELATED DISORDERS; SPG54
Parent terms: is a autosomal recessive disease; is a hereditary spastic paraplegia
